# GO0000242 pericentriolar material

Organism: Homo sapiens
Source: miEAA, miRWalk GO mature

microRNAs (31):
- hsa-miR-100-5p
- hsa-miR-124-3p
- hsa-miR-1301-3p
- hsa-miR-149-5p
- hsa-miR-15b-5p
- hsa-miR-16-5p
- hsa-miR-181a-3p
- hsa-miR-181a-5p
- hsa-miR-186-5p
- hsa-miR-18a-5p
- hsa-miR-192-5p
- hsa-miR-21-5p
- hsa-miR-221-3p
- hsa-miR-23b-3p
- hsa-miR-26a-5p
- hsa-miR-26b-5p
- hsa-miR-30e-5p
- hsa-miR-31-3p
- hsa-miR-320a-3p
- hsa-miR-324-3p
- hsa-miR-324-5p
- hsa-miR-331-3p
- hsa-miR-335-5p
- hsa-miR-33a-5p
- hsa-miR-342-3p
- hsa-miR-378a-3p
- hsa-miR-454-5p
- hsa-miR-484
- hsa-miR-615-3p
- hsa-miR-652-3p
- hsa-miR-744-5p
